Pathway: G alpha (q) signalling events
Species: Rattus norvegicus
Database: Reactome, Enrichment Map gene sets
Identifier: R-RNO-416476.1
Note: members projected from human orthologs

Genes (202):
Abhd12, Abhd6, Adra1a, Adra1b, Adra1d, Agt, Agtr1, Anxa1, App, Arhgef25, Avp, Avpr1a, Bdkrb1, Bdkrb2, Brs3, Btk, Casr, Cck, Cckar, Cckbr, Ccl6, Ccl9, Chrm1, Chrm3, Chrm5,
Cysltr1, Cysltr2, Dagla, Daglb, Dgka, Dgkb, Dgkd, Dgke, Dgkg, Dgkh, Dgki, Dgkk, Dgkq, Dgkz, Edn1, Edn2, Edn3, Ednra, Ednrb, Egfr, F2, F2r, F2rl1, F2rl2, F2rl3,
Ffar1, Ffar2, Ffar3, Ffar4, Fpr2, Gast, Gcg, Gcgr, Ghrl, Ghsr, Gna11, Gna14, Gna15, Gnaq, Gnb1, Gnb2, Gnb3, Gnb4, Gnb5, Gng10-ps1, Gng11, Gng12, Gng3, Gng4, Gng5,
Gng7, Gng8, Gngt1, Gnrh1, Gnrhr, Gpr132, Gpr143, Gpr17, Gpr39, Gpr4, Gpr65, Gpr68, Gprc6a, Grb2, Grk2, Grm1, Grm5, Grp, Grpr, Hbegf, Hcrt, Hcrtr1, Hcrtr2, Hras, Hrh1,
Htr2a, Htr2b, Htr2c, Itpr1, Itpr2, Itpr3, Kalrn, Kiss1, Kiss1r, Kng1, Kras, Lpar1, Lpar2, Lpar3, Lpar4, Lpar5, Lpar6, Ltb4r, Ltb4r2, Mapk1, Mapk3, Mapk7, Mchr1, Mgll, Mmp3,
Nmb, Nmbr, Nms, Nmu, Nmur1, Nmur2, Npff, Npffr1, Npffr2, Nps, Npsr1, Nras, Nts, Ntsr1, Ntsr2, Opn4, Oxt, Oxtr, P2ry1, P2ry10, P2ry2, P2ry6, Pik3ca, Pik3r1, Pik3r2,
Pik3r3, Plcb1, Plcb2, Plcb3, Plcb4, Pmch, Prkca, Prkcd, Prkce, Prkch, Prkcq, Prok1, Prok2, Prokr1, Prokr2, Ptafr, Ptger1, Ptgfr, Qrfp, Qrfprl, Rgs1, Rgs13, Rgs16, Rgs17, Rgs18,
Rgs19, Rgs2, Rgs21, Rgs3, Rgs4, Rgs5, Rgsl1, Rps6ka1, Rps6ka2, Rps6ka3, Sos1, Tac1, Tac3, Tacr1, Tacr2, Tacr3, Tbxa2r, Trh, Trhr, Trio, Trpc3, Trpc7, Uts2, Uts2b, Uts2r,
Xcl1, Xcr1
